Organism: Danio rerio
Source: Gene Ontology annotations
Aspect: molecular function
Evidence codes: IBA biological aspect of ancestor

Genes annotated directly (1):
- acvrl1 (activin A receptor like type 1): enables, IBA

GO term: transforming growth factor beta receptor activity, type I
Combining with a complex of transforming growth factor beta and a type II TGF-beta receptor to initiate a change in cell activity; upon binding, acts as a downstream transducer of TGF-beta signals.
Identifier: GO:0005025
Synonyms: type I TGF-beta receptor activity; type I TGFbeta receptor activity; type I transforming growth factor beta receptor activity
Parent terms: is a transforming growth factor beta receptor activity
